Organism: Homo sapiens
Source: MSigDB 2026.2.Hs, KEGG MEDICUS pathways

Members (13):
- SYNE1 (spectrin repeat containing nuclear envelope protein 1)
- DES (desmin)
- LMNB1 (lamin B1)
- LMNB2 (lamin B2)
- EMD (emerin)
- SUN2 (Sad1 and UNC84 domain containing 2)
- SYNE2 (spectrin repeat containing nuclear envelope protein 2)
- LBR (lamin B receptor)
- SUN1 (Sad1 and UNC84 domain containing 1)
- PLEC (plectin)
- TMEM43 (transmembrane protein 43)
- LMNA (lamin A/C)
- SYNE3 (spectrin repeat containing nuclear envelope family member 3)

Gene list: KEGG_MEDICUS_REFERENCE_LINKER_OF_NUCLEOSKELETON_AND_CYTOSKELETON_LINC_COMPLEX
Pathway Definition from KEGG: DES == PLEC == (SYNE3,SYNE1,SYNE2) == (SUN,TMEM43,EMD,LBR) == (LMNA+LMNB). Linker of nucleoskeleton and cytoskeleton (LINC) complex. Pathway ID: N01822. Pathway type: Reference. Pathway class: nt06539 Cytoskeleton in muscle cells.
Exact source: N01822
